Organism: Homo sapiens
Source: miEAA, NPInter mature

microRNAs (1):
hsa-miR-106a-3p

microRNA set: RP11-410E4.1
